Organism: Homo sapiens
Source: Enrichr library dbGaP
Set type: genes mapped to variants associated with a trait
Resource: http://www.ncbi.nlm.nih.gov/gap

Genes (9):
ARHGAP22, CREB5, HS6ST3, INSR, KIAA0825, MYSM1, OSCP1, PLXDC2, RBFOX1

Set: Diabetic Retinopathy
